# familial multiple nevi flammei

Organism: Homo sapiens
Source: Rat Genome Database disease ontology annotations
Evidence codes: IAGP association of genotype and phenotype

A capillary disease characterized by dark red to purple, nonelevated, sharply circumscribed patches which blanch on pressure with a glass, do not spontaneously regress, and have normal rates endothelial cell turnover.

Genes annotated directly (4):
- CBFB (core-binding factor subunit beta): IAGP from ClinVar; IAGP from OMIM; IAGP from ClinVar PMID:25741868
- GNA11 (G protein subunit alpha 11): IAGP from ClinVar PMID:25741868; IAGP from ClinVar PMID:39434542
- GNAQ (G protein subunit alpha q): IAGP from OMIM; IAGP from ClinVar PMID:23656586; IAGP from ClinVar PMID:39434542
- PIK3CA (phosphatidylinositol-4,5-bisphosphate 3-kinase catalytic subunit alpha): IAGP from ClinVar PMID:15016963; IAGP from ClinVar PMID:17363507

Identifier: DOID:0111529
Synonyms: capillary malformations; CMAL; CMC; Congenital Capillary Malformations; congenital capillary malformations, 1; familial multiple port-wine stains
Parent terms: is a capillary disease; is a Port-Wine Stain; is a Vascular Malformations
